# tetrahydrofolate metabolic process

Organism: Homo sapiens
Source: miEAA, miRPathDB GO Biological process mature

microRNAs (2):
hsa-miR-7114-5p hsa-miR-203a-5p
